Gene list: MP:0004207 increased squamous cell carcinoma incidence
Species: Mus musculus
Database: Enrichr library MGI Mammalian Phenotype 2017
Set type: genes associated with a phenotype

Genes (23):
Cdkn1a Nkx2-9 Kras Polh Atp2c1 Cdkn2a Ssbp2 Hic1 Bap1 Plk1 Trim62 Msh2 Tusc2 Ly6a Atp2a2 Met TP63 Aurka TP53BP2 Sfn Mlh1 Tiam1 Pold1
